# adult neuron

Organism: Drosophila melanogaster
Source: FlyBase phenotype annotations (phenotypic class, or the anatomical structure affected)
Further genes annotated only to more specific terms: 634

A neuron that is part of the adult nervous system. These can be born during the postembryonic phase of neurogenesis (Lacin and Truman, 2016) or they can develop from larval neurons during the pupal stage (Veverytsa and Allan, 2013).

Genes whose perturbation gives this phenotype (1):
- tau (tau): tau<P251L> PMID:38599684

Identifier: FBbt:00047095
Parent terms: is a neuron; part of adult nervous system
Child terms with annotated genes: adult doublesex neuron (2); adult descending neuron (15); adult lateral horn neuron (2); adult ascending neuron (2); adult central complex neuron (8); adult neurosecretory neuron (76); adult gut-innervating neuron (1); accessory medulla neuron (29); adult aminergic neuron (444); adult peptidergic neuron (76); adult cholinergic neuron (155); adult GABAergic neuron (16); adult glutamatergic neuron (22); adult sensory neuron (503); adult CNS neuron (194); adult PNS neuron (482); adult pacemaker neuron (29)
